fc epsilon receptor i signaling in mast cells
Homo sapiens, Harmonizome dataset Biocarta Pathways

Link: http://cgap.nci.nih.gov/Pathways/BioCarta/h_fcer1Pathway
Set type: pathway
Association: protein-pathway associations from curated pathways
Measurement: association by literature curation

Genes (29):
- BTK (Bruton tyrosine kinase)
- ELK1 (ETS transcription factor ELK1)
- FCER1A (Fc epsilon receptor Ia)
- FCER1G (Fc epsilon receptor Ig)
- FOS (Fos proto-oncogene, AP-1 transcription factor subunit)
- GRB2 (growth factor receptor bound protein 2)
- HRAS (HRas proto-oncogene, GTPase)
- JUN (Jun proto-oncogene, AP-1 transcription factor subunit)
- LYN (LYN proto-oncogene, Src family tyrosine kinase)
- MAP2K1 (mitogen-activated protein kinase kinase 1)
- MAP2K2 (mitogen-activated protein kinase kinase 2)
- MAP2K4 (mitogen-activated protein kinase kinase 4)
- MAP2K7 (mitogen-activated protein kinase kinase 7)
- MAP3K1 (mitogen-activated protein kinase kinase kinase 1)
- MAPK1 (mitogen-activated protein kinase 1)
- MAPK3 (mitogen-activated protein kinase 3)
- MAPK8 (mitogen-activated protein kinase 8)
- MS4A2 (membrane spanning 4-domains A2)
- PAK2 (p21 (RAC1) activated kinase 2)
- PIK3CA (phosphatidylinositol-4,5-bisphosphate 3-kinase catalytic subunit alpha)
- PIK3R1 (phosphoinositide-3-kinase regulatory subunit 1)
- PLA2G1B (phospholipase A2 group IB)
- PLCG1 (phospholipase C gamma 1)
- PRKCB (protein kinase C beta)
- RAF1 (Raf-1 proto-oncogene, serine/threonine kinase)
- SHC1 (SHC adaptor protein 1)
- SOS1 (SOS Ras/Rac guanine nucleotide exchange factor 1)
- SYK (spleen associated tyrosine kinase)
- VAV1 (vav guanine nucleotide exchange factor 1)
